# methylated-DNA-[protein]-cysteine S-methyltransferase activity

Organism: Candida tropicalis MYA-3404
Source: Gene Ontology annotations
Aspect: molecular function
Evidence codes: IEA electronic annotation

Catalysis of the reaction: DNA (containing 6-O-methylguanine) + (protein)-L-cysteine = DNA (without 6-O-methylguanine) + protein S-methyl-L-cysteine.

Genes annotated directly (1):
- CTRG_03756 (methylated-DNA--protein-cysteine methyltransferase): enables, IEA

Identifier: GO:0003908
Synonyms: DNA-6-O-methylguanine:[protein]-L-cysteine S-methyltransferase activity; MGMT
Parent terms: is a S-methyltransferase activity; is a protein methyltransferase activity
